PMC6755139 F3
Homo sapiens, Enrichr library PFOCR Pathways 2023

Study: PMC6755139
Set type: genes read from a pathway figure of a published paper
Resource: https://pfocr.wikipathways.org/

Genes (32):
- ABCC4 (ATP binding cassette subfamily C member 4 (PEL blood group))
- ASPM (assembly factor for spindle microtubules)
- CDC42 (cell division cycle 42)
- CMAS (cytidine monophosphate N-acetylneuraminic acid synthetase)
- DCAF12 (DDB1 and CUL4 associated factor 12)
- DNAJB2 (DnaJ heat shock protein family (Hsp40) member B2)
- DPH3 (diphthamide biosynthesis 3)
- DPM2 (dolichyl-phosphate mannosyltransferase subunit 2, regulatory)
- GABARAP (GABA type A receptor-associated protein)
- HAGH (hydroxyacylglutathione hydrolase)
- KIF14 (kinesin family member 14)
- MAF (MAF bZIP transcription factor)
- MBOAT2 (membrane bound glycerophospholipid O-acyltransferase 2)
- MPP1 (MAGUK p55 scaffold protein 1)
- ODC1 (ornithine decarboxylase 1)
- OPTN (optineurin)
- RGCC (regulator of cell cycle)
- RILP (Rab interacting lysosomal protein)
- RIOK3 (RIO kinase 3)
- RNF14 (ring finger protein 14)
- RPIA (ribose 5-phosphate isomerase A)
- RPL30 (ribosomal protein L30)
- SELENBP1 (selenium binding protein 1)
- SELENBP2
- SERF2 (small EDRK-rich factor 2)
- SNCA (synuclein alpha)
- SNX1 (sorting nexin 1)
- TESC (tescalcin)
- TPGS2 (tubulin polyglutamylase complex subunit 2)
- UQCRB (ubiquinol-cytochrome c reductase binding protein)
- USP12 (ubiquitin specific peptidase 12)
- ZMAT2 (zinc finger matrin-type 2)
